DNA-templated transcription termination (GO:0006353)
Homo sapiens, miEAA, GO Annotations indirect mature

microRNAs (115):
hsa-let-7b-5p hsa-let-7c-5p hsa-miR-101-3p hsa-miR-105-5p hsa-miR-10a-5p hsa-miR-10b-5p hsa-miR-1237-3p hsa-miR-1248 hsa-miR-1249-5p hsa-miR-125a-3p hsa-miR-1260b hsa-miR-129-5p hsa-miR-1290 hsa-miR-130b-5p hsa-miR-132-3p hsa-miR-1321 hsa-miR-146a-5p hsa-miR-149-3p hsa-miR-155-5p hsa-miR-16-5p hsa-miR-17-3p hsa-miR-183-5p hsa-miR-186-3p hsa-miR-186-5p hsa-miR-18a-3p
hsa-miR-1915-3p hsa-miR-192-5p hsa-miR-193a-3p hsa-miR-19a-3p hsa-miR-208a-5p hsa-miR-208b-5p hsa-miR-21-5p hsa-miR-215-5p hsa-miR-218-5p hsa-miR-24-3p hsa-miR-2467-5p hsa-miR-25-3p hsa-miR-26b-5p hsa-miR-27b-5p hsa-miR-30a-5p hsa-miR-3140-3p hsa-miR-3164 hsa-miR-3175 hsa-miR-32-5p hsa-miR-320a-3p hsa-miR-324-5p hsa-miR-335-3p hsa-miR-335-5p hsa-miR-346 hsa-miR-34a-5p
hsa-miR-361-3p hsa-miR-377-3p hsa-miR-3934-3p hsa-miR-3934-5p hsa-miR-4270 hsa-miR-4282 hsa-miR-432-5p hsa-miR-4436b-5p hsa-miR-4441 hsa-miR-4477b hsa-miR-454-3p hsa-miR-4652-3p hsa-miR-4662a-3p hsa-miR-4694-5p hsa-miR-4728-5p hsa-miR-4731-5p hsa-miR-4739 hsa-miR-4743-3p hsa-miR-4753-3p hsa-miR-4756-5p hsa-miR-4768-5p hsa-miR-484 hsa-miR-485-3p hsa-miR-499a-3p hsa-miR-499b-3p
hsa-miR-5007-3p hsa-miR-5089-5p hsa-miR-5197-3p hsa-miR-539-5p hsa-miR-541-5p hsa-miR-552-3p hsa-miR-5589-5p hsa-miR-5591-3p hsa-miR-586 hsa-miR-6077 hsa-miR-615-3p hsa-miR-619-5p hsa-miR-627-3p hsa-miR-6506-5p hsa-miR-6509-3p hsa-miR-652-3p hsa-miR-660-5p hsa-miR-6754-5p hsa-miR-6764-5p hsa-miR-6785-5p hsa-miR-6797-5p hsa-miR-6809-3p hsa-miR-6817-3p hsa-miR-6820-3p hsa-miR-6833-3p
hsa-miR-6868-3p hsa-miR-6873-3p hsa-miR-6883-5p hsa-miR-6885-3p hsa-miR-7110-3p hsa-miR-7113-5p hsa-miR-7151-3p hsa-miR-744-5p hsa-miR-764 hsa-miR-7853-5p hsa-miR-8055 hsa-miR-92b-3p hsa-miR-93-5p hsa-miR-9500 hsa-miR-96-5p
